Relations of Homo sapiens NHEJ1 in MSigDB transcription factor motif sets, through Pathway Commons

NHEJ1 has its expression controlled by SP1.